Organism: Homo sapiens
Source: Enrichr library Jensen DISEASES
Set type: genes associated with a disease
Resource: http://diseases.jensenlab.org/

Genes (22):
TADA2A, KIDINS220, SHH, HOXD13, HOXD3, GPR35, HOXA3, ZIC3, SPATA17, PTF1A, FOXF1, HOXA5, HOXC4, EPPK1, FANCB, LPP, MTHFSD, TEF, GLI2, TRAP1, SALL1, PARP10

Set: VACTERL association
